Organism: Mus musculus
Source: miEAA, miRWalk GO mature

microRNAs (14):
- mmu-miR-362-5p
- mmu-let-7b-5p
- mmu-miR-96-5p
- mmu-miR-27a-3p
- mmu-miR-101a-3p
- mmu-miR-15a-5p
- mmu-miR-9-5p
- mmu-miR-142a-3p
- mmu-miR-433-3p
- mmu-miR-30e-5p
- mmu-miR-17-5p
- mmu-miR-7b-5p
- mmu-miR-425-5p
- mmu-miR-340-5p

microRNA set: GO0001012 rna polymerase ii regulatory region dna binding
